Organism: Homo sapiens
Source: Enrichr library DepMap WG CRISPR Screens Broad CellLines 2019
Set type: genes whose CRISPR knockout reduces the fitness of a cancer cell line
Resource: https://depmap.org/

Genes (512):
CLDN6, H3C8, SNRPA, GTSF1, ANKRD11, MON2, SMOC1, RPUSD3, XYLT2, RFX5, ARHGAP9, LMNB1, HSPA8, RHOJ, FAM89B, P2RX7, PPHLN1, INTS12, PIAS3, TNS2, PITPNM1, GABPB1, TRA2A, SRSF5, DPP7,
TBX3, WHAMM, GTPBP2, XRCC1, ZNF335, MRPL46, TTF1, GLIS2, LYSMD1, IWS1, PRUNE1, TEPSIN, NAA40, AIP, S100A11, DNAJA1, REXO2, PPP6R3, ZNF24, PHKG1, NAGLU, TSSK3, PYURF, GOLGA6L6, TAF12,
KRTDAP, DMKN, IGF2BP3, DDA1, BRD2, FDX1, TEAD3, HSP90AB1, TMEM184A, COXFA4L2, MYG1, AEBP1, H2BC15, HJV, EMC2, RIT1, NDUFC2, TRIM49C, PABIR1, RBM5, ADAT3, NFYA, RND1, LCN10, PEX11B,
ESPN, PPME1, RELA, GGNBP2, MAEA, OGA, TMEM240, RMND5A, GABPB2, FZR1, KHDC3L, MRPL23, PDS5A, RFWD3, LENG1, H3C12, TRIT1, GPATCH1, MRPL44, SCAF11, CCDC6, MCRS1, MINDY2, PDCD6IP, PAQR6,
SPAG5, CKAP2, CD2BP2, RAB26, TAPT1, ITGAV, ZNF629, GON4L, RPL35A, SLC26A10P, POLR1G, ZBTB7A, XPOT, ZEB1, NUP58, VPS37C, TMEM127, GLI1, KMT2D, PRKAG1, FLYWCH1, WDR54, COQ7, MARCHF9, KCNK12,
ZBTB1, GPX8, KMT2B, COX6B1, IRAK1BP1, NSUN4, OGDH, HOXC6, EMC6, RNH1, TMPO, ZFTRAF1, PRR13, TUSC2, LARP1, DIDO1, ELOF1, SYVN1, PSMD9, AAAS, MRPL24, NPIPB5, CCDC12, CASKIN1, TM7SF2,
ZNF205, CAND1, EAPP, COIL, ARF3, LMNA, H2BC10, KCNJ9, LY6K, ZNF696, NDUFS1, TDP2, PCNX1, PEF1, TSSK6, NDUFA10, PNISR, KDSR, HAPLN2, CLPX, TEFM, MEX3A, TMEM229B, RSAD1, PPP1R14B,
METTL23, JOSD1, GTF2H2, NUPR2, NBPF15, ARMC5, CNPY2, DDIT3, RAD54L, USP19, ARMC6, AGAP2, TOX4, BICDL2, NDUFB3, SYNCRIP, EFNA3, FANCF, UBE2Q1, COX7A2, MRM3, CCDC184, SPDYE1, SCRT1, ANKRD40,
COX18, COQ5, PGP, SV2A, SERINC4, CEP68, TSSK4, GLS2, NDUFAF1, AARSD1, MICALL2, FAM219A, YJEFN3, MRM2, ZC3H11A, KRTAP5-9, STUB1, NDUFS8, NAPRT, TRUB2, SP2, NPIPA5, AP5Z1, FIBP, PIGB,
RAD51B, XRCC4, VTI1B, RHPN1, ISYNA1, ZBTB39, SLC52A2, ASF1B, MINDY1, VPS37B, FBXW11, UBIAD1, NFE2, GPAT2, NISCH, ASH2L, DCAF15, CCM2, PCMT1, VPS72, GNG13, XPO4, KIF20A, CDC42SE1, FBXL6,
LYPD2, RNASEH2A, ZNF174, KHDC4, HSPA13, ENSA, MMP25, RSPH10B2, MTURN, TNFRSF12A, TAMALIN, ADAMTSL4, UBE2Z, DDX39B, STAC3, HNRNPH3, UBE2F, FIMP1, STRA13, MRPL22, SZRD1, KIF22, RPRD2, NFATC2IP, NME6,
RITA1, SLC30A9, DDN, ULBP3, CRTC2, LIN52, GRINA, NUDT8, RPUSD4, SH3RF2, ADAM11, MRPL58, SLC25A22, RNF123, TMA7, CDCA7L, H2AC18, SMAGP, HAP1, FOXL2, CCDC78, TLCD1, ARHGAP11B, SUDS3, PIGS,
ORAI3, ACAD9, TWF1, KDELR2, RTKN, JKAMP, DDX19B, CLK2, RFFL, PITRM1, CLPP, GP1BB, DHX30, PLEC, MT2A, TRIM46, ABCC6, SGPP1, SPRYD4, YPEL1, SUGP2, HOMER3, NOA1, CSH2, H3C7,
HEXIM1, CELF1, MAFK, ACHE, CYP27B1, MLX, LEO1, PCNX3, MDK, ASPM, ARHGAP11A, NDUFA3, RMND1, INHBE, MRPL1, FADD, RAB15, B4GALT3, OXLD1, DAGLB, MAFF, NUP50, SNAP29, PDK2, TXN2,
LUC7L2, BRAT1, ASB6, PDE12, BBLN, TROAP, B3GAT2, SCNM1, ABHD17A, DAZAP2, ZNF771, KREMEN2, CEP55, SLBP, ACOT12, KRAS, CCDC51, GRHPR, CYP2W1, MEIOC, H2BC21, ZNF688, WDR83, KCNK4, TBC1D22B,
POLQ, PGPEP1, GATAD2A, CRAMP1, UNC119, PIGH, LARP4, DNMT1, PPP2R5E, TLCD3B, ATP5F1A, GTPBP1, CFAP97D1, FAAP24, KMT5A, RPL13A, SNRPB2, NRDC, C12orf56, NPC1L1, RBIS, NEMF, DARS2, CCDC137, ZDHHC7,
CCS, EML4, SACK1H, MTRFR, CCDC62, HAAO, GPATCH3, H3-3B, HNRNPUL2, SOWAHC, H2BC18, RBX1, SPAG4, CASC3, OPA1, ERICH5, GPX2, MSH2, TBP, CHURC1, GTF2F1, RAB25, KIF20B, CIAO2A, SREBF1,
ABT1, CREBBP, CS, NDUFB9, COX16, NDUFS3, YPEL3, RUSC1, ATP23, SLC3A2, ZFP36L1, PSAT1, FBXL18, UBE4B, HOXC4, TIPARP, KCTD10, H3C1, CDK4, NPM3, FANCM, MALSU1, MZF1, BCDIN3D, TBL1XR1,
JMY, HRAS, PALB2, DOLPP1, TSPAN31, HES6, IBA57, ZDHHC8, TRIP13, VAT1, BTAF1, MRPL51, ATP5PO, CHLSN, PRDX1, MTG1, GPR137, TMT1A, MGAT1, ZPBP2, OGFOD1, ATP5PD, HEATR6, CTDNEP1, STIP1,
RPL26L1, PTCD1, DPPA5, UBE2C, SUCO, UBALD1, NDUFB7, SLX1A, LSM10, TMEM82, DTX2, ENY2, MRPS2, IDH3A, CHTF18, TBX10, HSD11B1L, CAMLG, FBXO42, PPP1R14C, DPH1, EBI3, GPI, TSACC, CARM1,
HCFC1R1, TRNP1, PAQR4, DNAJB1, ACSL3, FIS1, CDCA3, CYB5R4, SDHAF1, PTGES2, KRTCAP2, ODAD1

Gene list: NCI-H23
